Transcription factor: BHLHA15 (basic helix-loop-helix family member a15)
Species: Homo sapiens
Database: ChEA3 tissue library, liver
Content: genes co-expressed with the factor in samples of this tissue

Co-expressed genes (300):
RPL39P29, CTD-2533K21.2, RP11-438N5.4, RP11-395G17.1, RP11-13A1.2, AC000362.1, RP11-427E4.1, CTD-2272G21.2, RP11-6C10.1, RP3-382I10.3, RP3-406A7.5, TRAJ10, RP5-934G17.6, MTATP6P19, AC093166.2, TRAJ14, MYL6P4, BCLAF1P2, SNRPGP12, RP11-760D2.12, AC079781.8, AC024067.1, RP11-108M11.3, RP11-570P14.1, LARP1BP2,
OR13C7, HSPE1P21, LSM3P4, RPL21P50, RP5-1166A24.1, RNF133, PIGUP1, RP11-852E15.1, RP11-485C11.1, PARP1P1, AC114755.7, GPR33, RP11-12A20.12, TRGV6, RP11-440E5.1, AMD1P2, OR52B6, RPL17P43, RP11-169K17.2, RP11-751K21.1, RP11-568G11.5, RP11-29H23.6, RP3-466I7.1, AL137164.1, RP11-38G5.3,
UBE2CP3, LL0XNC01-138C3.2, RPS15AP11, GMPPB, CFTRP1, TRAJ45, RP4-576H24.4, RP1-19N1.1, AL672296.1, MTCO1P55, RP11-592P9.3, TGIF2P1, LL0XNC01-116E7.5, HINT2P1, RP11-457P14.6, OR7E163P, TOMM20P1, GS1-124K5.7, RP11-55K22.2, AC011998.2, RP1-81D8.5, MTCO2P15, RP11-123C21.1, RP11-54F2.1, RAB19,
MTCYBP24, UTP25, COX4I1P1, MARK3P1, FLT1P1, OR52P1, AC000374.1, RP11-210K20.6, SNTN, SPMIP3, TRAJ1, PPIAP10, RP11-10L12.1, GABRG1, RP11-326A13.3, RP11-378J18.6, LRRC18, ADAD1P2, EIF4BP6, RP11-173A6.2, RP3-406A7.3, RP11-638I2.10, OR7A19P, AVPR1A, GNG5B,
SUMO2P10, RPL7L1P9, RP4-756H11.4, RP1-209B5.2, MTCO2P11, RPS26P31, LRWD1, AC005588.2, FAM3C2P, CRIPTOP6, TGFB3, MRGPRE, MESTP1, RP11-335E14.1, RP11-77K12.1, AC093107.7, PAICSP5, RP11-348H3.2, RP11-47A17.2, CTD-2008P7.5, HNRNPA1P72, UBE2V2P4, NAMPT, SRP68P3, RP11-176H8.3,
RP1-313L4.4, RP11-41L14.1, FUT7, DNAJB9, MTND4LP24, PARP1, TPRN, RP11-156P1.2, RP11-312J18.5, AC079354.6, EDEM3, SUMO1P4, RPSAP60, HMGN1P24, AC007237.2, OR2AO1P, RP11-136C24.1, TAS2R3, RP1-128O3.5, GCC1, HNRNPA1P76, BNIP3P4, VNN1, SLC7A5P2, RPL7P39,
RP11-317F20.2, RP11-184B22.2, NDUFB5P2, LRRC61, RP11-195F19.29, KCTD9P2, H2AZP4, REPIN1, RP11-136F16.2, RP11-44F14.4, ACBD3, ZRSR2P1, YBX1P4, WFS1, SECTM1, UBE2CP1, TECPR1, FXNP2, MON1A, TRBV6-1, TSNAX-DISC1, RP5-1163L11.2, TRAV10, UFSP1, RP11-298A10.1,
TRAJ3, C2CD4A, LPGAT1, RP3-415N12.1, RP11-490D19.11, RP11-565P22.6, PCDHGA9, RP3-354N19.3, MAN1A1, ACTL10, RP3-521E19.3, RP3-352A20.1, OR56B1, YBX1P1, NRXN1, SLC12A7, NEPNP, RP11-539G18.1, OR51B6, MTND6P32, RP11-1021N1.1, ZBED10P, PROX1, RP11-263K4.1, XBP1P1,
LMTK2, GS1-259H13.7, LRRC15, LRRC59, RINT1, PSMC2, ZP3, CELA3A, LFNG, ST14, MUCL3, CCDC71L, OR7E7P, RP11-753B7.2, IPO4, RP11-80H5.5, IGFL1, NRARP, C6orf15, RP11-568G11.4, RP11-536C10.12, GAPDHP59, RP11-365O16.5, SPNS2, ESYT3,
LARGE2, DUSP7, SPRR1A, MT4, GLIPR1L1, PLEKHM1, SCGB1D1, CD207, KLK12, RPL36P4, CTD-2014N11.2, EDEM1, TMPRSS13, ANXA11, KRTAP9-8, KRTAP9-3, ZW10, RP11-39C10.1, AC004980.10, CABP7, AC097721.1, MUC20, KRTAP4-3, PCDH1, RP11-163G10.4,
SFTPA2, PDC, EGLN1, AC007312.3, RP11-592N21.1, YWHAG, ATP2C2, AMIGO3, ADCK2, ENTPD7, PADI6, SLC67A2, GOLGA4, SDE2, ITGA6, GS1-304P7.1, AC003989.3, PRSS22, AC007389.2, RP11-307I2.1, CTD-2540L5.9, ATR, WNT9A, CTD-3236F5.1, LA16C-306E5.1,
MARS2, NECTIN1, KLK14, AL109927.1, GOSR2, PRKAG3, B3GNT3, INTS7, CTD-2105E13.6, RP11-193I22.2, RP11-334L9.1, KLK5, CTD-2213F21.1, NGB, AC083875.2, TADA2B, RPL7P32, SFN, RP11-384L8.2, ZFPL1, SPRR4, TNNT2, PAX7, OR51I1, EXOC8
